Organism: Homo sapiens
Source: Enrichr library KEGG 2021 Human
Set type: genes taking part in a curated pathway
Resource: https://www.kegg.jp/

Genes (45):
A3GALT2 A4GALT ABO B3GALNT1 B3GALT1 B3GALT2 B3GALT4 B3GALT5 B3GNT2 B3GNT3 B3GNT4 B3GNT5 B4GALNT1 B4GALT1 B4GALT2 B4GALT3 B4GALT4 FUT1 FUT2 FUT3 FUT4 FUT5 FUT6 FUT7 FUT9
GBGT1 GCNT2 GLA GLB1 HEXA HEXB NAGA SLC33A1 ST3GAL1 ST3GAL2 ST3GAL3 ST3GAL4 ST3GAL5 ST3GAL6 ST6GALNAC3 ST6GALNAC4 ST6GALNAC5 ST6GALNAC6 ST8SIA1 ST8SIA5

Gene list: Glycosphingolipid biosynthesis
